Organism: Homo sapiens
Source: DoRothEA, low-confidence levels D and E
Confidence scale: A (highest, curated) to E (lowest, predicted from motifs or co-expression)

Confidence E, negative mode of regulation (2):
- RHO (rhodopsin)
- RBP3 (retinol binding protein 3)

Confidence E, positive mode of regulation (798):
ABCB8, ABHD1, ABHD11, ABHD12, ABHD14A, ABI2, ACADS, ACR, ACSF3, ADAMTS18, ADAP2, ADCK5, ADCY2, ADGRG4, ADI1, AGAP4, AGAP5, AGAP6, AGBL3, AGO4, AHCY, AIM2, AKR7A2, AKT1S1, ALDH16A1,
ALDH1L1, ALG1, ALKBH7, AMELX, AMELY, ANAPC11, ANAPC15, ANKRD28, ANKRD61, ANKS1B, ANKS3, ANKS6, ANTKMT, AP3S2, AP5S1, APEH, APH1A, APOL6, APOM, APRT, AQP7, ARF5, ARFGAP2, ARHGAP17, ARHGEF10,
ARIH2OS, ARMC12, ARMC6, ARPP21, ASCL3, ASL, ASMTL, ATG4D, ATP10D, ATP2C2, ATP4A, ATP5MC2, ATP6V0E2, ATP8B4, ATRAID, AURKAIP1, B3GALT4, B3GALT6, B9D1, B9D2, BACH1, BCAS1, BCAT1, BCAT2, BCKDHB,
BCL7C, BDH1, BLNK, BLOC1S1, BLTP3B, BOLA3, BORCS8, BRAP, BTBD6, C19orf25, C19orf48P, C1GALT1C1L, C1orf216, C8orf33, C8orf82, CACFD1, CACTIN, CAMK2D, CAMK4, CAPN13, CAPN15, CAPN3, CAV3, CAVIN3, CCDC122,
CCDC186, CCDC71, CCKAR, CCND3, CCNI, CCNQ, CD36, CD40LG, CD58, CD59, CD81, CDH5, CDK2AP2, CDKL1, CELA1, CEP290, CFAP298, CFLAR, CHADL, CHCHD1, CHCHD5, CHEK1, CHID1, CHLSN, CHMP1A,
CHMP6, CHRM5, CHRNA3, CIAO2A, CIAO2B, CINP, CIRBP, CKAP5, CLBA1, CLDND2, CLEC4C, CLIP4, CLTRN, CNOT7, COA3, COMMD4, COMMD5, COMMD9, COPE, COPS7A, COPS9, COQ9, CORO1B, CORO2B, COX4I1,
COX5B, COX7A2, COX7B2, COX8A, CPA5, CPSF7, CRTAP, CRYL1, CRYZ, CSF1R, CSNK1G2, CTDSP1, CTNNAL1, CTPS1, CYB561D2, CYB5R1, CYBC1, CYP2C19, CYSTM1, DAAM1, DAD1, DALRD3, DAZ2, DAZ4, DCAF11,
DCAF4L1, DCXR, DDA1, DDT, DDX19A, DEMA1, DGCR6L, DHRS7B, DHX32, DIP2B, DIP2C, DMAC1, DNAJC30, DNAJC4, DNAL4, DNASE2, DNPH1, DOCK8-AS1, DUS3L, DYNC2I2, DZANK1, ECHS1, ECI1, EDRF1, EHHADH,
EIF1AY, EIF6, EIPR1, ELAC1, ELF5, ELMO1, ELOA2, ELOB, ELP5, ELP6, EMC10, EPHX2, ERBB4, ERGIC1, ERI3, ERICH4, ESPL1, ESR1, ESS2, EVL, EXOSC5, EXT2, FAABTP, FAH, FAM124A,
FAM174C, FAM220A, FAM3A, FAM53A, FAM86C1P, FANCI, FASTK, FASTKD1, FBXL15, FBXL9P, FBXO10, FCAMR, FDXACB1, FGF11, FGF8, FGFBP3, FGGY, FHL1, FIZ1, FKBP1B, FKBP9, FMC1, FRMPD1, FXR1, G2E3,
G6PC3, GALNT15, GAREM2, GBP7, GCAT, GCDH, GHR, GIPC1, GJA10, GLIS2, GLT6D1, GMPR2, GNA12, GOLGA6L7, GPAA1, GPAT3, GPC6, GPR34, GPR82, GPRC5D, GPS1, GPSM3, GPT, GPX3, GPX4,
GRHL3, GRSF1, GSS, GSTZ1, GUCY1A1, HAGH, HAO2, HAPLN1, HAUS6, HAX1, HDAC4, HEATR5A, HECA, HECTD4, HENMT1, HEY2, HGH1, HINT2, HKDC1, HLTF, HMGCL, HMOX2, HOOK1, HOXA3, HSD17B10,
HSD17B4, HSPBP1, IAPP, IBA57, ID3, IDNK, IFNA14, IFNA6, IGF2BP3, IGFBP4, IL36B, IMP3, IQCF1, IRF7, ISOC2, ITFG2, ITGB6, ITPA, JMJD1C, JMJD4, JMJD8, JOSD2, KANSL2, KATNB1, KAZN,
KCNJ9, KCNMB2, KCNT2, KDM5C, KDM8, KGD4, KIAA0753, KIAA1549, KIAA1671, KIAA2013, KIF15, KIFAP3, KLF9, KLRC2, KLRC3, KRT16, KRT8, KRT81, KRT86, L3MBTL2, LAMTOR1, LANCL2, LCE1E, LDHD, LENG1,
LINC03041, LLPH, LNX1, LOX, LOXHD1, LRFN5, LRRC38, LRRC41, LRTOMT, LSM4, LSM8, LTA4H, LY86, LYPLAL1, MAD1L1, MAMSTR, MAP3K19, MAPK6, MARK2, MARS1, MARVELD2, MBLAC1, MBOAT4, MCAT, MCFD2,
MCM2, MCM3AP, MCRIP2, MCRS1, MECR, MED11, MED16, MED29, MEIS1, METRN, MICOS13, MID1, MIEN1, MLST8, MMAB, MOBP, MOGAT2, MOSPD3, MPND, MPP4, MRPL11, MRPL23, MRPL27, MRPL28, MRPL4,
MRPL40, MRPL43, MRPL53, MRPL54, MRPL57, MRPL58, MRPS11, MRPS18B, MRPS21, MRPS26, MRPS33, MS4A12, MSH6, MSRB1, MSRB2, MT1A, MTG2, MTRNR2L4, MXRA8, MZT2A, MZT2B, NAGLU, NCOA5, NCR2, NDUFA2,
NDUFAF3, NDUFAF8, NDUFB1, NDUFB6, NDUFB7, NDUFC2, NDUFS8, NEK6, NEK8, NIPA2, NLRX1, NMRAL1, NOA1, NOTCH4, NQO2, NR2E3, NRBP2, NRCAM, NSMCE1, NSUN5, NTN4, NUCB2, NUDT16L1, NUDT18, NUDT2,
NYX, OGFOD3, OR2C1, OR2D3, OR5A2, OR5K1, OR6F1, OR6Y1, OR8J3, OSBPL3, OXLD1, PAFAH1B2, PAPOLA, PARG, PBRM1, PC, PCBP2, PCDH17, PCSK2, PCYOX1L, PCYT2, PDCD6, PDE6B, PDYN, PEG3,
PEMT, PEX10, PEX11G, PEX16, PEX39, PEX7, PGLS, PI16, PIGO, PIN1, PIRT, PLEKHA5, PLEKHJ1, PLXNB3, PMM1, PMVK, PNPLA4, POLR2B, POLR2G, POLR2I, POLR3H, POLR3K, POP4, POP5, PPARA,
PPCS, PPHLN1, PPM1A, PPP1R12A, PPP1R14D, PPP1R16A, PPP2R1A, PPP2R5C, PPP4R3A, PPP6R3, PPT1, PRADC1, PRDM1, PRDX5, PRIM1, PRKACB, PRKAR1A, PRKCZ, PRMT8, PRPS1L1, PRR20C, PRR20E, PRR22, PRR7, PRSS55,
PSENEN, PSKH1, PTPA, PTPMT1, PTPN9, PTRHD1, PUF60, PWP2, PXMP2, PYCR2, PYCR3, PYM1, PYROXD2, R3HCC1, RAB11FIP5, RAB3IL1, RAB4B, RABEP2, RANGAP1, RANGRF, RBM42, RC3H1, RCC1L, REDIC1, REEP6,
REV3L, RGS3, RHBDD2, RILP, RMND5B, RNF113B, RNF167, RNF187, RNF25, RPP25L, RRP7A, RSPH6A, RTL3, RTN1, RYR2, SAC3D1, SCAND1, SCAP, SCEL, SCN10A, SCN2A, SCN8A, SCYL3, SDHAF1, SDHAF2,
SDSL, SEC14L4, SELENOK, SEPHS1, SETD5, SFMBT2, SFXN2, SH3BP5, SHANK1, SIGLEC9, SIRAL2, SIRT3, SLA2, SLC17A1, SLC1A4, SLC1A6, SLC22A14, SLC25A1, SLC25A10, SLC25A11, SLC25A28, SLC25A38, SLC25A45, SLC29A3, SLC2A11,
SLC2A8, SLC30A4, SLC33A2, SLC35A1, SLC35F5, SLC35G3, SLC35G4, SLC35G5, SLC39A3, SLC66A1, SLC6A19, SLC6A2, SLC7A2, SLCO2B1, SLFN13, SLIRP, SMARCE1, SMDT1, SMIM19, SMIM7, SMO, SMPD2, SMPDL3B, SMUG1, SNAP47,
SNAPIN, SNRNP25, SNRPC, SNRPD3, SNX13, SNX17, SOX13, SP2, SPAG7, SPAG9, SPATA24, SPATA46, SPCS1, SPG7, SPHK2, SPON2, SPOPL, SPRR2D, SREBF1, SREK1, SRGAP1, SRPK2, SRSF11, SSC4D, SSNA1,
ST3GAL3, STARD7, STK16, STON1-GTF2A1L, STUB1, STYK1, SULF1, SURF1, SUV39H1, SWSAP1, SYAP1, TADA3, TAF2, TAF6L, TANGO2, TAS2R3, TASOR, TBC1D14, TBC1D3F, TBCB, TBL3, TCF7L2, TCTA, TECPR2, TEK,
TENM2, TEX264, THAP7, THEM6, TIMM10, TIMM13, TIMM50, TJP2, TJP3, TLR5, TMBIM4, TMED1, TMEM120A, TMEM126A, TMEM134, TMEM141, TMEM147, TMEM202, TMEM203, TMEM208, TMEM220, TMEM222, TMEM256, TMEM53, TMEM63C,
TMPRSS2, TMTC3, TMX2, TNS3, TOE1, TOMM5, TOR2A, TOR3A, TOX2, TRAPPC2L, TRAPPC6A, TRERF1, TRIM2, TRIO, TRPT1, TSPAN10, TSPAN12, TSR3, TSSK6, TST, TTN, TTPAL, TTR, TUSC2, TXN2,
TXNDC5, TYSND1, UBAP2, UBE2Q2P16, UBE2R2, UBL5, UBL7, UFC1, UGGT1, UQCC1, UQCC2, UQCC4, UQCR10, UQCR11, UQCRH, URM1, UROD, USE1, USP18, USP3, USP5, USP54, UTP4, VAC14, VIRMA,
VNN1, VOPP1, VPS25, VPS35L, WDFY3, WDR18, WDR19, WDR25, WDR4, WDR83OS, WHR1, WWP2, XRN2, YDJC, YIPF1, YIPF3, YJU2, ZBTB45, ZC3HC1, ZDHHC12, ZDHHC24, ZEB2, ZGRF1, ZMIZ1, ZNF106,
ZNF185, ZNF20, ZNF213, ZNF233, ZNF285, ZNF407, ZNF414, ZNF428, ZNF462, ZNF532, ZNF556, ZNF689, ZNF747, ZNF771, ZNF784, ZNF875, ZNHIT1, ZNHIT2, ZNRD2, ZPBP, ZSCAN30, ZSCAN31, ZSWIM5

Transcription factor: NRL (neural retina leucine zipper)
